Abnormality of neutrophils
Homo sapiens, Human Phenotype Ontology gene annotations

A neutrophil abnormality.

Identifier: HP:0001874
Synonyms: Abnormality of neutrophil; Abnormality of polymorphonuclear neutrophils
Parent terms: is a Abnormal granulocyte morphology
Child terms with annotated genes: Abnormal neutrophil physiology (16); Abnormal neutrophil morphology (255)

Genes with this phenotype in their diseases (32):
- ACD (ACD shelterin complex subunit and telomerase recruitment factor): Dyskeratosis congenita (ORPHA:1775, very frequent)
- AK2 (adenylate kinase 2): Reticular dysgenesis (ORPHA:33355, very frequent)
- CDCA7 (cell division cycle associated 7): ICF syndrome (ORPHA:2268, frequent)
- CTC1 (CST telomere replication complex component 1): Dyskeratosis congenita (ORPHA:1775, very frequent)
- CYBA (cytochrome b-245 alpha chain): Chronic granulomatous disease (ORPHA:379, very frequent)
- CYBB (cytochrome b-245 beta chain): Chronic granulomatous disease (ORPHA:379, very frequent)
- CYBC1 (cytochrome b-245 chaperone 1): Chronic granulomatous disease (ORPHA:379, very frequent)
- DKC1 (dyskerin pseudouridine synthase 1): Dyskeratosis congenita (ORPHA:1775, very frequent)
- DNMT3B (DNA methyltransferase 3 beta): ICF syndrome (ORPHA:2268, frequent)
- HELLS (helicase, lymphoid specific): ICF syndrome (ORPHA:2268, frequent)
- HLA-B (major histocompatibility complex, class I, B): Stevens-Johnson syndrome (ORPHA:36426, frequent)
- IKZF1 (IKAROS family zinc finger 1): Stevens-Johnson syndrome (ORPHA:36426, frequent)
- LBR (lamin B receptor): Pelger-Huet anomaly (OMIM:169400, obligate)
- MYD88 (MYD88 innate immune signal transduction adaptor): Waldenström macroglobulinemia (ORPHA:33226, frequent)
- NCF1 (neutrophil cytosolic factor 1): Chronic granulomatous disease (ORPHA:379, very frequent)
- NCF2 (neutrophil cytosolic factor 2): Chronic granulomatous disease (ORPHA:379, very frequent)
- NCF4 (neutrophil cytosolic factor 4): Chronic granulomatous disease (ORPHA:379, very frequent)
- NHP2 (NHP2 ribonucleoprotein): Dyskeratosis congenita (ORPHA:1775, very frequent)
- NLRP3 (NLR family pyrin domain containing 3): CINCA syndrome (ORPHA:1451, very frequent)
- NOP10 (NOP10 ribonucleoprotein): Dyskeratosis congenita (ORPHA:1775, very frequent)
- NPM1 (nucleophosmin 1): Dyskeratosis congenita (ORPHA:1775, very frequent)
- PARN (poly(A)-specific ribonuclease): Dyskeratosis congenita (ORPHA:1775, very frequent)
- RTEL1 (regulator of telomere elongation helicase 1): Dyskeratosis congenita (ORPHA:1775, very frequent)
- SAMD9L (sterile alpha motif domain containing 9 like): Ataxia-pancytopenia syndrome (ORPHA:2585, frequent)
- TERC (telomerase RNA component): Dyskeratosis congenita (ORPHA:1775, very frequent)
- TERT (telomerase reverse transcriptase): Dyskeratosis congenita (ORPHA:1775, very frequent)
- TINF2 (TERF1 interacting nuclear factor 2): Dyskeratosis congenita (ORPHA:1775, very frequent)
- TYMS (thymidylate synthetase): Dyskeratosis congenita (ORPHA:1775, very frequent)
- UHRF1 (ubiquitin like with PHD and ring finger domains 1): ICF syndrome (ORPHA:2268, frequent)
- USB1 (U6 snRNA biogenesis phosphodiesterase 1): Dyskeratosis congenita (ORPHA:1775, very frequent)
- WRAP53 (WD repeat containing antisense to TP53): Dyskeratosis congenita (ORPHA:1775, very frequent)
- ZBTB24 (zinc finger and BTB domain containing 24): ICF syndrome (ORPHA:2268, frequent)

Further genes annotated to more specific terms (249):
TET2, HTRA2, MTHFD1, RAG1, IL36RN, IL6ST, PIK3CD, UBE2A, LRBA, IL1RN, CEBPE, KIT, RFXANK, FBXL4, RPS24, RUNX1, SLC46A1, EPG5, EIF2AK3, DIAPH1, AP3D1, RPS29, ICOSLG, CXCR4, RPS27,
PMM2, C1GALT1C1, JAGN1, MTRR, NCAPG2, AARS1, SMARCAL1, TLR8, TDP2, LCP2, ADA2, COG4, GSS, RPL26, SASH3, RPS15A, CRELD1, PRF1, RPL5, FH, AP3B1, CTLA4, MAD2L2, CIITA, UNC13D,
STAT3, TSR2, RPL8, SMARCD2, HSCB, PCCB, FUT8, MYH9, BTK, MPO, DNAJC21, RNF113A, GATA1, WAS, SLC37A4, ETV6, TCN2, PCCA, NRAS, MEFV, TONSL, ERCC2, SRSF2, VPS13B, MPLKIP,
IL7R, TRAF3, HAX1, GTF2E2, ERCC3, BCOR, CBL, LYST, RFX5, TBL1XR1, SRP68, FCGR3B, EXOC3L2, IRF8, RBSN, MVK, TARS1, NUMA1, PGM3, PPIL1, PRDX1, CD40, RPL17, STAT1, STAT4,
SFXN4, UNC93B1, G6PC3, HEATR3, RAB27A, GPI, SH2D1A, AMN, ICOS, MYSM1, RMRP, PTCRA, PIK3R1, IGLL1, EFL1, SEC61A1, IKBKG, STXBP2, CASP10, FASLG, UGGT1, CUBN, CDC40, IFNG, RPL35,
LAMTOR2, FANCI, SF3B1, FANCE, LMBRD1, RPL15, TRAC, SBDS, COPZ1, THPO, NBAS, RC3H1, RPS17, SRP54, MTR, CARS1, MMUT, FIP1L1, GATA2, ASXL1, CSF3R, TAFAZZIN, SPI1, IRAK4, SLC35A1,
STX11, FANCD2, TPP2, FAAP100, PIK3CG, SLC35C1, AMOTL1, RPS14, RPS20, TMEM147, ZNFX1, RPL18, CD79B, LRRC8A, RAC2, CXCR2, FDX2, BLNK, RPS7, TBK1, ITCH, MECOM, FBXW7, PACS2, WDR1,
NDUFA6, GALE, ANAPC1, FANCA, IARS2, TLR3, TCF3, TCIRG1, PTPN6, FTCD, VPS45, RPS10, RPL11, MMAB, MMACHC, SAMD9, FNIP1, ABCD4, MSN, ACP5, PNP, IRF2BP2, AGA, SCO2, SLC19A1,
RPL9, RARA, VPS33A, RPS28, TFRC, PRKAR1A, RPS19, MMAA, RPL35A, DBR1, RAG2, MDM4, CD79A, DCLRE1C, TFR2, GTF2H5, IGHM, ZBTB16, XIAP, GINS1, NABP1, GFI1, ARPC5, FANCG, SRP19,
CLPB, DOCK11, ATRX, FOXP3, FMO3, ELANE, CD40LG, RPS26, STAT5B, RELB, RPL27, RPL31, PML, CAMK2B, SLC30A7, RECQL4, FIBP, OTULIN, FANCC, STK4, RFXAP, TICAM1, GINS3, FAS
